Organism: Arabidopsis thaliana
Source: AGRIS AtRegNet (part 2 of 3)

DAP-seq targets, PMID 27203113, continued:
AT2G45920, AT2G46190, AT2G46230, AT2G46308, AT2G46420, AT2G46495, AT2G46620, AT2G46850, AT2G47010, AT2G47020, AT2G47360, AT2G47380, AT2G47500, AT2G47690, AT2G48030, AT2G48060, AT3G01030, AT3G01300, AT3G01322, AT3G01324, AT3G01400, AT3G01430, AT3G01472, AT3G01490, AT3G01660,
AT3G01705, AT3G01750, AT3G01860, AT3G01880, AT3G02100, AT3G02220, AT3G02500, AT3G02590, AT3G02610, AT3G02650, AT3G02760, AT3G02832, AT3G02840, AT3G03000, AT3G03020, AT3G03070, AT3G03230, AT3G03240, AT3G03290, AT3G03405, AT3G03410, AT3G03510, AT3G03680, AT3G03870, AT3G04140,
AT3G04150, AT3G04200, AT3G04210, AT3G04220, AT3G04470, AT3G04590, AT3G04660, AT3G04700, AT3G04715, AT3G04721, AT3G04890, AT3G04900, AT3G04960, AT3G04980, AT3G05130, AT3G05170, AT3G05190, AT3G05220, AT3G05260, AT3G05320, AT3G05327, AT3G05345, AT3G05390, AT3G05440, AT3G05470,
AT3G05500, AT3G05540, AT3G05600, AT3G05741, AT3G05770, AT3G05810, AT3G05835, AT3G05858, AT3G05936, AT3G06035, AT3G06142, AT3G06170, AT3G06220, AT3G06335, AT3G06390, AT3G06570, AT3G06590, AT3G06610, AT3G06620, AT3G06630, AT3G06640, AT3G06665, AT3G06750, AT3G06880, AT3G06890,
AT3G07000, AT3G07180, AT3G07210, AT3G07250, AT3G07270, AT3G07310, AT3G07320, AT3G07340, AT3G07530, AT3G07580, AT3G07620, AT3G07670, AT3G07810, AT3G07820, AT3G07860, AT3G08530, AT3G08570, AT3G08600, AT3G08630, AT3G08670, AT3G08885, AT3G09020, AT3G09032, AT3G09162, AT3G09375,
AT3G09405, AT3G09750, AT3G09760, AT3G09830, AT3G09915, AT3G10020, AT3G10180, AT3G10240, AT3G10250, AT3G10310, AT3G10320, AT3G10350, AT3G10540, AT3G10585, AT3G10590, AT3G10820, AT3G10840, AT3G10845, AT3G10880, AT3G10930, AT3G11130, AT3G11280, AT3G11290, AT3G11300, AT3G11490,
AT3G11590, AT3G11720, AT3G11773, AT3G11960, AT3G12020, AT3G12340, AT3G12350, AT3G12370, AT3G12540, AT3G12545, AT3G12775, AT3G12850, AT3G12950, AT3G12955, AT3G13010, AT3G13020, AT3G13040, AT3G13130, AT3G13225, AT3G13228, AT3G13277, AT3G13280, AT3G13370, AT3G13432, AT3G13590,
AT3G13672, AT3G13760, AT3G13800, AT3G13845, AT3G13898, AT3G13910, AT3G13980, AT3G14060, AT3G14140, AT3G14280, AT3G14320, AT3G14410, AT3G14480, AT3G14520, AT3G14595, AT3G14710, AT3G14780, AT3G14960, AT3G14970, AT3G15040, AT3G15090, AT3G15110, AT3G15115, AT3G15180, AT3G15290,
AT3G15380, AT3G15395, AT3G15430, AT3G15610, AT3G15700, AT3G15860, AT3G15920, AT3G15940, AT3G15960, AT3G15970, AT3G16175, AT3G16200, AT3G16330, AT3G16370, AT3G16415, AT3G16510, AT3G16555, AT3G16800, AT3G16850, AT3G16880, AT3G16940, AT3G17030, AT3G17050, AT3G17100, AT3G17230,
AT3G17340, AT3G17845, AT3G18050, AT3G18180, AT3G18410, AT3G18640, AT3G18670, AT3G18680, AT3G18700, AT3G18720, AT3G18840, AT3G18900, AT3G18952, AT3G19010, AT3G19055, AT3G19200, AT3G19320, AT3G19330, AT3G19340, AT3G19370, AT3G19390, AT3G19410, AT3G19460, AT3G19508, AT3G19530,
AT3G19540, AT3G19800, AT3G19850, AT3G19895, AT3G19940, AT3G19950, AT3G19990, AT3G20015, AT3G20270, AT3G20280, AT3G20541, AT3G20640, AT3G20680, AT3G20720, AT3G20820, AT3G20850, AT3G20898, AT3G21030, AT3G21040, AT3G21080, AT3G21130, AT3G21215, AT3G21330, AT3G21400, AT3G21570,
AT3G21650, AT3G21660, AT3G21755, AT3G21810, AT3G21900, AT3G21945, AT3G21950, AT3G21970, AT3G22030, AT3G22080, AT3G22104, AT3G22150, AT3G22415, AT3G22540, AT3G22723, AT3G22730, AT3G22850, AT3G22870, AT3G22968, AT3G22970, AT3G23175, AT3G23180, AT3G23190, AT3G23300, AT3G23325,
AT3G23330, AT3G23350, AT3G23360, AT3G23370, AT3G23420, AT3G23510, AT3G23540, AT3G23550, AT3G23600, AT3G23620, AT3G23700, AT3G23770, AT3G23840, AT3G23880, AT3G23950, AT3G23970, AT3G24030, AT3G24200, AT3G24210, AT3G24216, AT3G24230, AT3G24240, AT3G24360, AT3G24460, AT3G24680,
AT3G25080, AT3G25120, AT3G25130, AT3G25182, AT3G25210, AT3G25233, AT3G25240, AT3G25270, AT3G25430, AT3G25450, AT3G25460, AT3G25480, AT3G25550, AT3G25580, AT3G25600, AT3G25670, AT3G25840, AT3G25855, AT3G25960, AT3G25970, AT3G25990, AT3G26050, AT3G26100, AT3G26147, AT3G26250,
AT3G26260, AT3G26440, AT3G26470, AT3G26490, AT3G26540, AT3G26560, AT3G26590, AT3G26612, AT3G26720, AT3G26730, AT3G26805, AT3G26820, AT3G26880, AT3G26935, AT3G26950, AT3G27030, AT3G27150, AT3G27327, AT3G27331, AT3G27350, AT3G27400, AT3G27700, AT3G27800, AT3G27865, AT3G27870,
AT3G27880, AT3G27900, AT3G27910, AT3G27965, AT3G28010, AT3G28020, AT3G28040, AT3G28160, AT3G28193, AT3G28315, AT3G28412, AT3G28420, AT3G28460, AT3G28510, AT3G28540, AT3G28570, AT3G28580, AT3G28600, AT3G28610, AT3G28611, AT3G28770, AT3G28790, AT3G28850, AT3G28855, AT3G28865,
AT3G28900, AT3G28918, AT3G28925, AT3G28980, AT3G29034, AT3G29037, AT3G29075, AT3G29153, AT3G29170, AT3G29175, AT3G29220, AT3G29240, AT3G29252, AT3G29255, AT3G29300, AT3G29305, AT3G29340, AT3G29375, AT3G29515, AT3G29572, AT3G29577, AT3G29578, AT3G29618, AT3G29630, AT3G29635,
AT3G29636, AT3G29710, AT3G29725, AT3G29760, AT3G29774, AT3G29783, AT3G29786, AT3G29792, AT3G29800, AT3G30110, AT3G30145, AT3G30150, AT3G30160, AT3G30183, AT3G30211, AT3G30280, AT3G30300, AT3G30330, AT3G30380, AT3G30400, AT3G30436, AT3G30460, AT3G30703, AT3G30705, AT3G30717,
AT3G30718, AT3G30805, AT3G30813, AT3G30820, AT3G30834, AT3G30852, AT3G30875, AT3G30885, AT3G31310, AT3G31317, AT3G31358, AT3G31365, AT3G31367, AT3G31420, AT3G31425, AT3G31960, AT3G31970, AT3G31990, AT3G32021, AT3G32035, AT3G32047, AT3G32060, AT3G32091, AT3G32115, AT3G32130,
AT3G32387, AT3G32455, AT3G32905, AT3G32930, AT3G33055, AT3G33058, AT3G33070, AT3G33097, AT3G33109, AT3G33136, AT3G33163, AT3G33187, AT3G33193, AT3G41761, AT3G41979, AT3G42047, AT3G42054, AT3G42220, AT3G42233, AT3G42386, AT3G42390, AT3G42430, AT3G42460, AT3G42466, AT3G42553,
AT3G42656, AT3G42700, AT3G42711, AT3G42766, AT3G42786, AT3G42798, AT3G42800, AT3G42810, AT3G42886, AT3G42890, AT3G42910, AT3G42920, AT3G43090, AT3G43120, AT3G43123, AT3G43170, AT3G43180, AT3G43200, AT3G43240, AT3G43270, AT3G43357, AT3G43358, AT3G43425, AT3G43510, AT3G43622,
AT3G43670, AT3G43750, AT3G43835, AT3G43850, AT3G43867, AT3G43930, AT3G44000, AT3G44090, AT3G44093, AT3G44100, AT3G44190, AT3G44235, AT3G44240, AT3G44370, AT3G44400, AT3G44510, AT3G44620, AT3G44640, AT3G44700, AT3G44705, AT3G44713, AT3G44760, AT3G44765, AT3G44770, AT3G44800,
AT3G44810, AT3G44850, AT3G44935, AT3G44955, AT3G44970, AT3G45020, AT3G45030, AT3G45050, AT3G45095, AT3G45220, AT3G45243, AT3G45256, AT3G45260, AT3G45275, AT3G45400, AT3G45440, AT3G45480, AT3G45490, AT3G45510, AT3G45560, AT3G45570, AT3G45620, AT3G45630, AT3G45670, AT3G45730,
AT3G45750, AT3G45760, AT3G45790, AT3G45850, AT3G45851, AT3G45910, AT3G45940, AT3G46070, AT3G46080, AT3G46160, AT3G46170, AT3G46206, AT3G46260, AT3G46350, AT3G46360, AT3G46384, AT3G46400, AT3G46482, AT3G46490, AT3G46540, AT3G46650, AT3G46710, AT3G46730, AT3G46750, AT3G46800,
AT3G46870, AT3G46910, AT3G46930, AT3G46950, AT3G47020, AT3G47030, AT3G47040, AT3G47180, AT3G47210, AT3G47230, AT3G47330, AT3G47341, AT3G47540, AT3G47630, AT3G47670, AT3G47875, AT3G48120, AT3G48195, AT3G48210, AT3G48220, AT3G48237, AT3G48344, AT3G48346, AT3G48390, AT3G48450,
AT3G48510, AT3G48660, AT3G48760, AT3G48770, AT3G48940, AT3G49020, AT3G49040, AT3G49051, AT3G49055, AT3G49140, AT3G49220, AT3G49280, AT3G49400, AT3G49410, AT3G49440, AT3G49510, AT3G49520, AT3G49640, AT3G49650, AT3G49800, AT3G49930, AT3G49960, AT3G50030, AT3G50140, AT3G50270,
AT3G50280, AT3G50290, AT3G50295, AT3G50300, AT3G50376, AT3G50560, AT3G50625, AT3G50710, AT3G50720, AT3G50810, AT3G50880, AT3G51120, AT3G51270, AT3G51280, AT3G51410, AT3G51700, AT3G51710, AT3G51870, AT3G51890, AT3G51930, AT3G52260, AT3G52320, AT3G52350, AT3G52440, AT3G52460,
AT3G52490, AT3G52500, AT3G52510, AT3G52520, AT3G52530, AT3G52580, AT3G52630, AT3G52830, AT3G52860, AT3G52955, AT3G52980, AT3G53550, AT3G53600, AT3G53840, AT3G53850, AT3G53965, AT3G53980, AT3G54000, AT3G54040, AT3G54390, AT3G54460, AT3G54470, AT3G54510, AT3G54550, AT3G54680,
AT3G54780, AT3G54880, AT3G55050, AT3G55180, AT3G55190, AT3G55550, AT3G55665, AT3G55710, AT3G55720, AT3G55810, AT3G56030, AT3G56180, AT3G56230, AT3G56410, AT3G56580, AT3G56600, AT3G56610, AT3G56830, AT3G56920, AT3G57280, AT3G57400, AT3G57440, AT3G57460, AT3G57785, AT3G57840,
AT3G57880, AT3G57890, AT3G57940, AT3G57950, AT3G57958, AT3G57970, AT3G58020, AT3G58050, AT3G58080, AT3G58150, AT3G58240, AT3G58250, AT3G58270, AT3G58320, AT3G58330, AT3G58347, AT3G58380, AT3G58400, AT3G58410, AT3G58430, AT3G58550, AT3G58570, AT3G58590, AT3G58600, AT3G58720,
AT3G58830, AT3G58860, AT3G58890, AT3G58975, AT3G59000, AT3G59052, AT3G59070, AT3G59110, AT3G59160, AT3G59170, AT3G59230, AT3G59270, AT3G59340, AT3G59415, AT3G59620, AT3G60075, AT3G60080, AT3G60200, AT3G60210, AT3G60238, AT3G60270, AT3G60380, AT3G60420, AT3G60470, AT3G60560,
AT3G60613, AT3G60647, AT3G60700, AT3G60760, AT3G60860, AT3G60897, AT3G60965, AT3G61010, AT3G61198, AT3G61280, AT3G61290, AT3G61300, AT3G61320, AT3G61330, AT3G61389, AT3G61390, AT3G61500, AT3G61610, AT3G61680, AT3G61750, AT3G61755, AT3G61826, AT3G62080, AT3G62180, AT3G62310,
AT3G62320, AT3G62336, AT3G62370, AT3G62400, AT3G62620, AT3G62650, AT3G62790, AT3G62810, AT3G62850, AT3G62970, AT3G63233, AT3G63320, AT3G63360, AT3G63400, AT4G00040, AT4G00165, AT4G00232, AT4G00236, AT4G00315, AT4G00467, AT4G00600, AT4G00695, AT4G00780, AT4G00840, AT4G00872,
AT4G00890, AT4G00895, AT4G00940, AT4G01023, AT4G01090, AT4G01130, AT4G01245, AT4G01455, AT4G01460, AT4G01570, AT4G01590, AT4G01610, AT4G01810, AT4G01960, AT4G01975, AT4G02000, AT4G02005, AT4G02040, AT4G02090, AT4G02110, AT4G02170, AT4G02465, AT4G02480, AT4G02630, AT4G02650,
AT4G02655, AT4G02660, AT4G02740, AT4G02800, AT4G02820, AT4G02880, AT4G02920, AT4G02930, AT4G02950, AT4G03010, AT4G03290, AT4G03340, AT4G03364, AT4G03380, AT4G03420, AT4G03450, AT4G03490, AT4G03530, AT4G03630, AT4G03695, AT4G03811, AT4G03816, AT4G03820, AT4G03873, AT4G03880,
AT4G04100, AT4G04110, AT4G04170, AT4G04260, AT4G04296, AT4G04316, AT4G04404, AT4G04423, AT4G04480, AT4G04525, AT4G04545, AT4G04547, AT4G04560, AT4G04614, AT4G04660, AT4G04680, AT4G04690, AT4G04730, AT4G04972, AT4G04980, AT4G05030, AT4G05160, AT4G05170, AT4G05260, AT4G05310,
AT4G05370, AT4G05470, AT4G05497, AT4G05540, AT4G05583, AT4G05620, AT4G06479, AT4G06496, AT4G06522, AT4G06528, AT4G06534, AT4G06538, AT4G06548, AT4G06550, AT4G06551, AT4G06566, AT4G06594, AT4G06601, AT4G06619, AT4G06648, AT4G06658, AT4G06676, AT4G06680, AT4G06700, AT4G06702,
AT4G06708, AT4G06710, AT4G06718, AT4G07662, AT4G07664, AT4G07730, AT4G07770, AT4G07795, AT4G07806, AT4G07820, AT4G07915, AT4G07935, AT4G07945, AT4G07950, AT4G08038, AT4G08039, AT4G08056, AT4G08071, AT4G08073, AT4G08076, AT4G08110, AT4G08135, AT4G08160, AT4G08267, AT4G08275,
AT4G08310, AT4G08336, AT4G08347, AT4G08450, AT4G08455, AT4G08485, AT4G08540, AT4G08550, AT4G08593, AT4G08596, AT4G08599, AT4G08600, AT4G08640, AT4G08657, AT4G08692, AT4G08720, AT4G08740, AT4G08750, AT4G08875, AT4G08910, AT4G08949, AT4G09120, AT4G09430, AT4G09432, AT4G09440,
AT4G09540, AT4G09580, AT4G09640, AT4G09647, AT4G09860, AT4G09870, AT4G09920, AT4G09950, AT4G09965, AT4G10000, AT4G10050, AT4G10060, AT4G10070, AT4G10140, AT4G10200, AT4G10201, AT4G10370, AT4G10390, AT4G10420, AT4G10440, AT4G10460, AT4G10470, AT4G10490, AT4G10507, AT4G10510,
AT4G10520, AT4G10596, AT4G10613, AT4G10730, AT4G10820, AT4G10910, AT4G11300, AT4G11375, AT4G11440, AT4G11610, AT4G11655, AT4G11690, AT4G11730, AT4G11800, AT4G11810, AT4G11870, AT4G11950, AT4G11990, AT4G12050, AT4G12090, AT4G12432, AT4G12450, AT4G12600, AT4G12617, AT4G12690,
AT4G12735, AT4G12740, AT4G12930, AT4G13100, AT4G13110, AT4G13120, AT4G13160, AT4G13180, AT4G13200, AT4G13230, AT4G13263, AT4G13265, AT4G13470, AT4G13495, AT4G13530, AT4G13540, AT4G13572, AT4G13680, AT4G13720, AT4G13965, AT4G13968, AT4G13970, AT4G14060, AT4G14190, AT4G14200,
AT4G14226, AT4G14240, AT4G14250, AT4G14260, AT4G14280, AT4G14301, AT4G14320, AT4G14350, AT4G14368, AT4G14370, AT4G14380, AT4G14390, AT4G14420, AT4G14480, AT4G14620, AT4G14622, AT4G14650, AT4G14730, AT4G14780, AT4G14905, AT4G15040, AT4G15050, AT4G15061, AT4G15240, AT4G15430,
AT4G15450, AT4G15520, AT4G15680, AT4G15720, AT4G15740, AT4G15750, AT4G15810, AT4G15955, AT4G15970, AT4G16008, AT4G16050, AT4G16070, AT4G16105, AT4G16140, AT4G16150, AT4G16235, AT4G16240, AT4G16540, AT4G16580, AT4G16745, AT4G16748, AT4G16790, AT4G16855, AT4G16880, AT4G16920,
AT4G16930, AT4G17070, AT4G17098, AT4G17100, AT4G17140, AT4G17150, AT4G17210, AT4G17240, AT4G17250, AT4G17350, AT4G17360, AT4G17420, AT4G17480, AT4G17660, AT4G17670, AT4G17690, AT4G17700, AT4G17780, AT4G17810, AT4G17900, AT4G17940, AT4G18000, AT4G18060, AT4G18250, AT4G18260,
AT4G18282, AT4G18380, AT4G18425, AT4G18450, AT4G18465, AT4G18501, AT4G18540, AT4G18580, AT4G18590, AT4G18596, AT4G18630, AT4G18650, AT4G18660, AT4G18870, AT4G19045, AT4G19110, AT4G19112, AT4G19130, AT4G19360, AT4G19370, AT4G19420, AT4G19450, AT4G19452, AT4G19510, AT4G19520,
AT4G19633, AT4G19770, AT4G19800, AT4G19980, AT4G20080, AT4G20095, AT4G20100, AT4G20160, AT4G20200, AT4G20810, AT4G20820, AT4G20860, AT4G20970, AT4G21020, AT4G21192, AT4G21420, AT4G21630, AT4G21650, AT4G21700, AT4G21705, AT4G21903, AT4G21950, AT4G22030, AT4G22060, AT4G22065,
AT4G22240, AT4G22265, AT4G22370, AT4G22380, AT4G22430, AT4G22440, AT4G22490, AT4G22530, AT4G22580, AT4G22720, AT4G22754, AT4G22760, AT4G22800, AT4G22900, AT4G22980, AT4G22990, AT4G23030, AT4G23050, AT4G23364, AT4G23370, AT4G23440, AT4G23470, AT4G23500, AT4G23510, AT4G23530,
AT4G23540, AT4G23580, AT4G23610, AT4G23720, AT4G23760, AT4G23870, AT4G23910, AT4G23950, AT4G24015, AT4G24050, AT4G24070, AT4G24100, AT4G24130, AT4G24140, AT4G24170, AT4G24175, AT4G24204, AT4G24231, AT4G24300, AT4G24320, AT4G24370, AT4G24480, AT4G24550, AT4G24610, AT4G24700,
AT4G24730, AT4G24750, AT4G24760, AT4G24840, AT4G24973, AT4G24977, AT4G25300, AT4G25310, AT4G25330, AT4G25370, AT4G25390, AT4G25433, AT4G25580, AT4G25635, AT4G25690, AT4G25740, AT4G26055, AT4G26130, AT4G26180, AT4G26210, AT4G26230, AT4G26350, AT4G26483, AT4G26550, AT4G26770,
AT4G26790, AT4G26910, AT4G26950, AT4G26980, AT4G27100, AT4G27190, AT4G27290, AT4G27340, AT4G27360, AT4G27435, AT4G27570, AT4G27620, AT4G27740, AT4G28000, AT4G28100, AT4G28140, AT4G28160, AT4G28430, AT4G28440, AT4G28460, AT4G28550, AT4G28670, AT4G28740, AT4G28790, AT4G28800,
AT4G28890, AT4G29030, AT4G29070, AT4G29090, AT4G29120, AT4G29440, AT4G29450, AT4G29590, AT4G29620, AT4G29640, AT4G29680, AT4G29890, AT4G29930, AT4G30030, AT4G30040, AT4G30050, AT4G30090, AT4G30150, AT4G30180, AT4G30260, AT4G30380, AT4G30450, AT4G30490, AT4G30640, AT4G30650,
AT4G30662, AT4G30670, AT4G30750, AT4G30780, AT4G30790, AT4G30830, AT4G30910, AT4G30990, AT4G31020, AT4G31100, AT4G31110, AT4G31150, AT4G31196, AT4G31310, AT4G31320, AT4G31330, AT4G31430, AT4G31510, AT4G31615, AT4G31660, AT4G31810, AT4G31880, AT4G31890, AT4G32050, AT4G32342,
AT4G32390, AT4G32510, AT4G32640, AT4G32670, AT4G32700, AT4G32750, AT4G32785, AT4G32960, AT4G33170, AT4G33230, AT4G33400, AT4G33625, AT4G33700, AT4G33810, AT4G33840, AT4G33850, AT4G33900, AT4G33945, AT4G34150, AT4G34220, AT4G34320, AT4G34450, AT4G34480, AT4G34760, AT4G34881,
AT4G34920, AT4G34950, AT4G35025, AT4G35080, AT4G35150, AT4G35160, AT4G35240, AT4G35295, AT4G35655, AT4G35660, AT4G35680, AT4G35720, AT4G35733, AT4G35810, AT4G35940, AT4G35980, AT4G36130, AT4G36170, AT4G36180, AT4G36370, AT4G36430, AT4G36520, AT4G36600, AT4G36700, AT4G36860,
AT4G36945, AT4G36960, AT4G36980, AT4G36988, AT4G37022, AT4G37030, AT4G37130, AT4G37235, AT4G37380, AT4G37560, AT4G37705, AT4G37710, AT4G38030, AT4G38080, AT4G38340, AT4G38650, AT4G38710, AT4G38860, AT4G39110, AT4G39150, AT4G39270, AT4G39420, AT4G39530, AT4G39580, AT4G39675,
AT4G39753, AT4G39810, AT4G39830, AT4G39900, AT4G40020, AT4G40050, AT4G40065, AT59, AT5G01070, AT5G01090, AT5G01140, AT5G01250, AT5G01290, AT5G01390, AT5G01445, AT5G01595, AT5G01660, AT5G01710, AT5G01712, AT5G01715, AT5G01720, AT5G01760, AT5G01790, AT5G01860, AT5G01940,
AT5G02000, AT5G02140, AT5G02170, AT5G02180, AT5G02210, AT5G02385, AT5G02460, AT5G02480, AT5G02530, AT5G02590, AT5G02760, AT5G02850, AT5G02890, AT5G02960, AT5G03110, AT5G03180, AT5G03230, AT5G03390, AT5G03430, AT5G03550, AT5G03620, AT5G03668, AT5G03795, AT5G03810, AT5G03850,
AT5G03858, AT5G03880, AT5G03990, AT5G04010, AT5G04235, AT5G04267, AT5G04270, AT5G04480, AT5G04650, AT5G04690, AT5G04700, AT5G04730, AT5G04780, AT5G04910, AT5G04970, AT5G04980, AT5G05010, AT5G05070, AT5G05130, AT5G05220, AT5G05300, AT5G05450, AT5G05880, AT5G05900, AT5G06165,
AT5G06260, AT5G06330, AT5G06420, AT5G06450, AT5G06470, AT5G06560, AT5G06740, AT5G06970, AT5G07640, AT5G07650, AT5G07685, AT5G07760, AT5G07770, AT5G07790, AT5G07850, AT5G07940, AT5G07980, AT5G08010, AT5G08270, AT5G08300, AT5G08440, AT5G08540, AT5G08565, AT5G08660, AT5G09300,
AT5G09570, AT5G09630, AT5G09770, AT5G09850, AT5G09876, AT5G09880, AT5G09940, AT5G09960, AT5G10040, AT5G10150, AT5G10160, AT5G10210, AT5G10235, AT5G10340, AT5G10570, AT5G10690, AT5G10695, AT5G10730, AT5G10760, AT5G10770, AT5G10910, AT5G10946, AT5G10950, AT5G10970, AT5G10980,
AT5G11027, AT5G11070, AT5G11225, AT5G11242, AT5G11250, AT5G11290, AT5G11325, AT5G11360, AT5G11400, AT5G11412, AT5G11680, AT5G11700, AT5G11730, AT5G11780, AT5G11820, AT5G11980, AT5G11990, AT5G12260, AT5G12410, AT5G12420, AT5G12910, AT5G12920, AT5G13030, AT5G13090, AT5G13130,
AT5G13140, AT5G13181, AT5G13200, AT5G13240, AT5G13250, AT5G13360, AT5G13548, AT5G13610, AT5G14130, AT5G14160, AT5G14210, AT5G14410, AT5G14460, AT5G14560, AT5G14610, AT5G14890, AT5G14990, AT5G14995, AT5G15110, AT5G15120, AT5G15300, AT5G15480, AT5G15520, AT5G15546, AT5G15560,
AT5G15570, AT5G15680, AT5G15750, AT5G15802, AT5G15845, AT5G16010, AT5G16030, AT5G16040, AT5G16070, AT5G16100, AT5G16235, AT5G16300, AT5G16410, AT5G16453, AT5G16640, AT5G16720, AT5G16730, AT5G16740, AT5G16870, AT5G16890, AT5G16960, AT5G17080, AT5G17100, AT5G17120, AT5G17130,
AT5G17150, AT5G17190, AT5G17200, AT5G17270, AT5G17350, AT5G17500, AT5G17510, AT5G17580, AT5G17610, AT5G17700, AT5G17725, AT5G17760, AT5G17830, AT5G17970, AT5G17980, AT5G18130, AT5G18160, AT5G18220, AT5G18260, AT5G18320, AT5G18340, AT5G18350, AT5G18370, AT5G18390, AT5G18400,
AT5G18407, AT5G18450, AT5G18600, AT5G18640, AT5G18720, AT5G18850, AT5G18920, AT5G18950, AT5G18980, AT5G19090, AT5G19170, AT5G19190, AT5G19440, AT5G19700, AT5G19840, AT5G20030, AT5G20181, AT5G20310, AT5G20550, AT5G20610, AT5G20700, AT5G20840, AT5G20890, AT5G21030, AT5G21080,
AT5G21100, AT5G21280, AT5G21900, AT5G21940, AT5G21950, AT5G22020, AT5G22080, AT5G22100, AT5G22200, AT5G22270, AT5G22320, AT5G22430, AT5G22450, AT5G22470, AT5G22490, AT5G22560, AT5G22620, AT5G22660, AT5G22690, AT5G22870, AT5G22890, AT5G23100, AT5G23160, AT5G23180, AT5G23212,
AT5G23360, AT5G23390, AT5G23400, AT5G23405, AT5G23460, AT5G23510, AT5G23520, AT5G23760, AT5G23840, AT5G23850, AT5G23920, AT5G23970, AT5G24000, AT5G24080, AT5G24100, AT5G24200, AT5G24230, AT5G24240, AT5G24350, AT5G24450, AT5G24510, AT5G24557, AT5G24600, AT5G24690, AT5G24740,
AT5G24830, AT5G24890, AT5G24940, AT5G24970, AT5G25210, AT5G25260, AT5G25280, AT5G25290, AT5G25320, AT5G25330, AT5G25360, AT5G25420, AT5G25430, AT5G25451, AT5G25530, AT5G25750, AT5G25752, AT5G25820, AT5G25840, AT5G25920, AT5G25930, AT5G25960, AT5G26010, AT5G26080, AT5G26114,
AT5G26190, AT5G26250, AT5G26286, AT5G26300, AT5G26320, AT5G26350, AT5G26600, AT5G26630, AT5G26760, AT5G26848, AT5G27010, AT5G27230, AT5G27240, AT5G27395, AT5G27771, AT5G27860, AT5G27930, AT5G27950, AT5G27970, AT5G28050, AT5G28053, AT5G28145, AT5G28150, AT5G28190, AT5G28200,
AT5G28210, AT5G28285, AT5G28295, AT5G28310, AT5G28463, AT5G28469, AT5G28470, AT5G28523, AT5G28545, AT5G28625, AT5G28635, AT5G28637, AT5G28673, AT5G28690, AT5G28760, AT5G28773, AT5G28776, AT5G28780, AT5G28820, AT5G28821, AT5G28824, AT5G28870, AT5G28880, AT5G28885, AT5G28890,
AT5G28894, AT5G28910, AT5G28920, AT5G28927, AT5G28935, AT5G29015, AT5G29560, AT5G29562, AT5G30269, AT5G30380, AT5G30520, AT5G30870, AT5G31122, AT5G31412, AT5G31702, AT5G31770, AT5G31804, AT5G31821, AT5G31923, AT5G32070, AT5G32112, AT5G32470, AT5G32625, AT5G32825, AT5G32875,
AT5G33150, AT5G33175, AT5G33360, AT5G33370, AT5G33399, AT5G33410, AT5G33421, AT5G33441, AT5G34835, AT5G34839, AT5G34840, AT5G34841, AT5G34854, AT5G34858, AT5G34863, AT5G34864, AT5G34930, AT5G34945, AT5G34950, AT5G35111, AT5G35118, AT5G35170, AT5G35200, AT5G35205, AT5G35339,
AT5G35340, AT5G35341, AT5G35353, AT5G35375, AT5G35400, AT5G35525, AT5G35580, AT5G35605, AT5G35608, AT5G35640, AT5G35660, AT5G35753, AT5G35756, AT5G35777, AT5G35780, AT5G35802, AT5G35805, AT5G35830, AT5G35860, AT5G35930, AT5G35950, AT5G35960, AT5G35995, AT5G36100, AT5G36160

Transcription factor: NAC005 (AT1G02250)
